RHOA GTPase cycle
Homo sapiens, Harmonizome dataset Reactome Pathways 2024

Link: https://reactome.org/PathwayBrowser/#/R-HSA-8980692
Set type: pathway
Association: protein-pathway associations from curated pathways
Measurement: association by literature curation

Genes (149):
MCF2L, RACGAP1, NET1, DAAM1, FAM13A, ARHGAP29, PKN1, ARHGAP26, FMNL3, CIT, PLEKHG4, DLC1, ARHGAP19, FLOT2, BCAP31, PKN3, AKAP13, MCF2, NGEF, IQGAP1, MACO1, SLK, ARHGAP24, STARD8, ARHGEF3,
EMC3, TRIO, FLOT1, PKN2, TMEM87A, PREX2, ARHGEF17, ARHGAP30, ARHGAP44, RHPN1, ROCK2, ERBIN, VAV1, OPHN1, ARHGEF25, ACTC1, MYO9B, VAV2, PLEKHG6, PREX1, ARHGAP20, SNAP23, RHOA, STK10, RHPN2,
ARHGEF11, ACBD5, ARAP3, DOCK2, ARHGAP6, PLEKHG5, DIAPH3, ARHGAP40, SCFD1, IQGAP3, ARHGAP9, ROCK1, RASGRF2, PIK3R2, STOM, ARHGEF2, ARHGDIB, SOWAHC, SRGAP1, TMPO, ARHGAP5, ARHGAP39, ARHGAP18, ARHGEF19, PLD1,
ATP6AP1, ARHGAP42, ARHGAP1, ARHGEF40, LMAN1, ARHGEF18, STARD13, DEPDC1B, VMA22, BCR, ARHGAP11A, PIK3R1, ARHGAP31, STX5, VAV3, RTKN, GMIP, ARHGAP4, PLEKHG3, C1QBP, ARHGEF4, ANLN, DDRGK1, ARHGAP23, MYO9A,
YKT6, ARHGEF12, FARP1, MCAM, CAV1, ARHGAP45, VAPB, AAAS, TEX2, ARHGEF5, TIAM1, ARHGEF10, ARHGAP10, ARHGEF28, ARHGAP28, FAF2, STBD1, ARHGAP8, ARAP2, DIAPH1, TFRC, ARHGAP35, ABCD3, TAGAP, CAVIN1,
ARHGEF10L, HMOX2, VAMP3, ARHGAP32, ARHGEF1, PCDH7, DEF6, TJP2, ARAP1, ABR, ARHGEF7, JUP, PGRMC2, LBR, ARHGDIA, ARHGAP22, OBSCN, ARHGEF15, KALRN, KTN1, ARHGAP21, ECT2, VANGL1, ARHGAP11B
